Gene set: MP_ECTRODACTYLY
Species: Mus musculus
Database: MSigDB 2026.2.Mm, Mammalian Phenotype Ontology
Description: absence of the middle rays, i.e., the central digits; usually associated with cleft hands/feet and may also include syndactyly or aplasia of remaining digits
Exact source: MP:0005230

Members (8):
Trp63, Dlx5, Hoxa13, Ift122, Arhgap29, Dlx6, Hoxd13, Mbd4
